Disease: IKBKG-related immunodeficiency with or without ectodermal dysplasia
Species: Homo sapiens
Database: GenCC gene-disease validity submissions
Identifier: MONDO:0100162

Genes (1):
- IKBKG (inhibitor of nuclear factor kappa B kinase regulatory subunit gamma): definitive (x-linked, ClinGen) PMID:9657155 PMID:10911991; strong (x-linked, PanelApp Australia) PMID:31874111 PMID:35289316
